# body fluid secretion (GO:0007589)

Organism: Homo sapiens
Source: miEAA, GO Annotations indirect mature

microRNAs (128):
hsa-miR-1228-3p, hsa-miR-1228-5p, hsa-miR-1229-5p, hsa-miR-124-3p, hsa-miR-1247-3p, hsa-miR-1271-3p, hsa-miR-1273h-5p, hsa-miR-1276, hsa-miR-1292-3p, hsa-miR-1303, hsa-miR-1343-3p, hsa-miR-136-5p, hsa-miR-143-3p, hsa-miR-149-3p, hsa-miR-1827, hsa-miR-193b-5p, hsa-miR-197-5p, hsa-miR-1976, hsa-miR-30b-3p, hsa-miR-30c-1-3p, hsa-miR-30c-2-3p, hsa-miR-3116, hsa-miR-3122, hsa-miR-3132, hsa-miR-3149,
hsa-miR-320a-3p, hsa-miR-335-5p, hsa-miR-342-5p, hsa-miR-3663-5p, hsa-miR-3689a-3p, hsa-miR-3689b-3p, hsa-miR-3689c, hsa-miR-3689d, hsa-miR-375-3p, hsa-miR-383-3p, hsa-miR-3913-5p, hsa-miR-3929, hsa-miR-411-5p, hsa-miR-4311, hsa-miR-4327, hsa-miR-4478, hsa-miR-450a-1-3p, hsa-miR-4537, hsa-miR-455-3p, hsa-miR-4633-3p, hsa-miR-4649-3p, hsa-miR-4651, hsa-miR-4664-5p, hsa-miR-4683, hsa-miR-4701-5p,
hsa-miR-4708-5p, hsa-miR-4722-3p, hsa-miR-4722-5p, hsa-miR-4728-5p, hsa-miR-4735-5p, hsa-miR-4770, hsa-miR-4775, hsa-miR-4794, hsa-miR-483-3p, hsa-miR-483-5p, hsa-miR-485-5p, hsa-miR-501-5p, hsa-miR-515-5p, hsa-miR-5186, hsa-miR-519e-5p, hsa-miR-541-5p, hsa-miR-550a-3-5p, hsa-miR-550a-5p, hsa-miR-5571-5p, hsa-miR-5692a, hsa-miR-583, hsa-miR-590-3p, hsa-miR-6072, hsa-miR-608, hsa-miR-6088,
hsa-miR-6131, hsa-miR-6134, hsa-miR-629-3p, hsa-miR-6499-3p, hsa-miR-6500-5p, hsa-miR-6513-5p, hsa-miR-6516-5p, hsa-miR-660-3p, hsa-miR-661, hsa-miR-664a-5p, hsa-miR-665, hsa-miR-6727-3p, hsa-miR-6737-5p, hsa-miR-6742-3p, hsa-miR-6746-5p, hsa-miR-6747-3p, hsa-miR-6747-5p, hsa-miR-6765-3p, hsa-miR-6771-5p, hsa-miR-6779-5p, hsa-miR-6780a-5p, hsa-miR-6783-3p, hsa-miR-6785-5p, hsa-miR-6788-5p, hsa-miR-6791-3p,
hsa-miR-6799-5p, hsa-miR-6802-3p, hsa-miR-6807-5p, hsa-miR-6808-5p, hsa-miR-6812-5p, hsa-miR-6819-5p, hsa-miR-6829-3p, hsa-miR-6832-5p, hsa-miR-6840-3p, hsa-miR-6851-5p, hsa-miR-6852-5p, hsa-miR-6861-5p, hsa-miR-6874-5p, hsa-miR-6880-5p, hsa-miR-6883-5p, hsa-miR-6884-5p, hsa-miR-6890-5p, hsa-miR-6891-3p, hsa-miR-6893-5p, hsa-miR-7106-5p, hsa-miR-7160-5p, hsa-miR-7846-3p, hsa-miR-7977, hsa-miR-8070, hsa-miR-887-5p,
hsa-miR-939-3p, hsa-miR-940, hsa-miR-944
